DHFR
Homo sapiens, miEAA, NPInter mature

microRNAs (8):
- hsa-miR-503-3p
- hsa-miR-218-2-3p
- hsa-miR-93-3p
- hsa-miR-10b-3p
- hsa-miR-15b-5p
- hsa-miR-218-1-3p
- hsa-miR-145-3p
- hsa-miR-374a-3p
